Organism: Homo sapiens
Source: miEAA, NPInter precursor

microRNAs (2):
- hsa-mir-181c
- hsa-mir-181d

microRNA set: NONHSAG033581
